Organism: Pseudomonas aeruginosa PAO1
Source: Gene Ontology annotations
Aspect: biological process
Evidence codes: IBA biological aspect of ancestor; IMP mutant phenotype

Genes annotated directly (6):
- braG (ABC transporter ATP-binding protein): involved in, IMP PMID:18833300
- braC (branched-chain amino acid ABC transporter substrate-binding protein BraC): involved in, IMP PMID:18833300
- braD (branched-chain amino acid ABC transporter permease BraD): involved in, IMP PMID:18833300; IBA
- PA4910 (ABC transporter ATP-binding protein): involved in, IBA
- braF (ABC transporter ATP-binding protein): involved in, IMP PMID:18833300; IBA
- PA4912 (branched-chain amino acid ABC transporter): involved in, IBA

GO term: L-alanine transport
The directed movement of L-alanine, the L-enantiomer of 2-aminopropanoic acid, into, out of or within a cell, or between cells, by means of some agent such as a transporter or pore.
Identifier: GO:0015808
Parent terms: is a L-amino acid transport; is a alanine transport
